GO0004971 alpha amino 3 hydroxy 5 methyl 4 isoxazole propionate selective glutamate receptor activity
Rattus norvegicus, miEAA, miRWalk GO mature

microRNAs (1):
rno-miR-181a-5p
